DrugBank Drug Targets
Organism: Homo sapiens
Source: Harmonizome
Sets of proteins targeted by drugs by manual literature curation

## 2',3'-Dehydro-2',3'-Deoxy-Thymidine 5'-Diphosphate
Genes: NME1

## Nitromethyldethia Coenzyme A
Genes: CS

## 2'-Deoxycytidine-2'-Deoxyadenosine-3',5'-Monophosphate
Genes: RNASE1

## Alpha-D-Glucose-1-Phosphate-6-Vanadate
Genes: PGM1

## 4-TERT-BUTYLBENZENESULFONIC ACID
Genes: F2

## 2-amino-N-(4-methyl-1,3-thiazol-2-yl)-5-[(4-methyl-4H-1,2,4-triazol-3-yl)sulfanyl]benzamide
Genes: GCK

## 2-Amino-3-Methyl-1-Pyrrolidin-1-Yl-Butan-1-One
An aminopyrrolidine that has formula C9H18N2O. (Chemical Entities of Biological Interest Ontology, CHEBI_40476)
Genes: DPP4

## (2R,6S)-6-{[methyl(3,4,5-trimethoxyphenyl)amino]methyl}-1,2,5,6,7,8-hexahydroquinazoline-2,4-diamine
Genes: DHFR

## (2S)-4-(2,5-difluorophenyl)-N-[(3R,4S)-3-fluoro-1-methylpiperidin-4-yl]-2-(hydroxymethyl)-N-methyl-2-phenyl-2,5-dihydro-1H-pyrrole-1-carboxamide
Genes: KIF11

## 6,6-DIMETHYL-1-[3-(2,4,5-TRICHLOROPHENOXY)PROPOXY]-1,6-DIHYDRO-1,3,5-TRIAZINE-2,4-DIAMINE
Genes: TYMS

## 6-AMINO-BENZO[DE]ISOQUINOLINE-1,3-DIONE
Genes: PARP1

## 3-FLUORO-5-MORPHOLIN-4-YL-N-[3-(2-PYRIDIN-4-YLETHYL)-1H-INDOL-5-YL]BENZAMIDE
A morpholine that has formula C26H25FN4O2. (Chemical Entities of Biological Interest Ontology, CHEBI_43765)
Genes: MAPK14

## 3-pyridin-4-yl-1H-indazole
Genes: PKIA, PRKACA

## DEHYDRO-2(S)-AMINO-6-BORONOHEXANOIC ACID
Genes: ARG1

## Thyrotropin Alfa
Genes: TSHR

## (4s-Trans)-4-(Methylamino)-5,6-Dihydro-6-Methyl-4h-Thieno(2,3-B)Thiopyran-2-Sulfonamide-7,7-Dioxide
Genes: CA2

## Interferon Alfa-2b, Recombinant
Genes: IFNAR1, IFNAR2

## 1-(1-methylethyl)-3-quinolin-6-yl-1H-pyrazolo[3,4-d]pyrimidin-4-amine
Genes: SRC

## 1-Hydroxy-2-Amino-3-Cyclohexylpropane
Genes: REN

## (2S)-8-[(tert-butoxycarbonyl)amino]-2-(1H-indol-3-yl)octanoic acid
Genes: SKP1

## N,N-DIMETHYL-4-(4-PHENYL-1H-PYRAZOL-3-YL)-1H-PYRROLE-2-CARBOXAMIDE
Genes: MAPK1

## N,N-DIMETHYL(5-(PYRIDIN-3-YL)FURAN-2-YL)METHANAMINE
Genes: CYP2A6

## 1-{[1-(2-AMINO-3-PHENYL-PROPIONYL)-PYRROLIDINE-2-CARBONYL]-AMINO}-2-(3-CYANO-PHENYL)-ETHANEBORONIC ACID
A boronic acid that has formula C23H27BN4O4. (Chemical Entities of Biological Interest Ontology, CHEBI_45046)
Genes: PRSS1

## {5-(5-AMINO-1H-PYRROLO[3,2-B]PYRIDIN-2-YL)-6-HYDROXY-3'-NITRO-BIPHENYL-3-YL]-ACETIC ACID
Genes: F3, F7

## [[1-[N-HYDROXY-ACETAMIDYL]-3-METHYL-BUTYL]-CARBONYL-LEUCINYL]-ALANINE ETHYL ESTER
Genes: MMP1

## 4-[(2-{4-[(CYCLOPROPYLCARBAMOYL)AMINO]-1H-PYRAZOL-3-YL}-1H-BENZIMIDAZOL-6-YL)METHYL]MORPHOLIN-4-IUM
Genes: JAK2

## 3-(CARBOXYMETHOXY)THIENO[2,3-B]PYRIDINE-2-CARBOXYLIC ACID
Genes: PTPN1

## 5-(Aminomethyl)-6-(2,4-Dichlorophenyl)-2-(3,5-Dimethoxyphenyl)Pyrimidin-4-Amine
Genes: DPP4

## 5-chloro-N-({(5S)-2-oxo-3-[4-(3-oxomorpholin-4-yl)phenyl]-1,3-oxazolidin-5-yl}methyl)thiophene-2-carboxamide
Genes: F10

## Dimethyl sulfoxide
A 2-carbon sulfoxide in which the sulfur atom has two methyl substituents. (Chemical Entities of Biological Interest Ontology, CHEBI_28262)
Genes: TTR

